Herpes zoster disease
Homo sapiens, DisGeNET, all sources

UMLS: C0019360
Class: Disease or Syndrome

Score 0.1 to 0.3 (6):
- HLA-B (major histocompatibility complex, class I, B)
- LRRC32 (leucine rich repeat containing 32)
- HCP5 (HLA complex P5)
- TMC7 (transmembrane channel like 7)
- FAM110B (family with sequence similarity 110 member B)
- LINC02785 (long intergenic non-protein coding RNA 2785)

Score below 0.1, mostly text-mined (45):
- TNF (tumor necrosis factor)
- CPS1 (carbamoyl-phosphate synthase 1)
- IL10 (interleukin 10)
- HLA-DRB1 (major histocompatibility complex, class II, DR beta 1)
- APOE (apolipoprotein E)
- ARSA (arylsulfatase A)
- CRP (C-reactive protein)
- ESR1 (estrogen receptor 1)
- HLA-A (major histocompatibility complex, class I, A)
- IFNG (interferon gamma)
- RBM45 (RNA binding motif protein 45)
- CD34 (CD34 molecule)
- CCR5 (C-C motif chemokine receptor 5)
- CTLA4 (cytotoxic T-lymphocyte associated protein 4)
- CYP11A1 (cytochrome P450 family 11 subfamily A member 1)
- CYP17A1 (cytochrome P450 family 17 subfamily A member 1)
- EGFR (epidermal growth factor receptor)
- ETFA (electron transfer flavoprotein subunit alpha)
- GP2 (glycoprotein 2)
- IL5 (interleukin 5)
- IL6 (interleukin 6)
- IL7 (interleukin 7)
- IL17A (interleukin 17A)
- MBL2 (mannose binding lectin 2)
- MECP2 (methyl-CpG binding protein 2)
- MIP (major intrinsic protein of lens fiber)
- MSMB (microseminoprotein beta)
- MST1 (macrophage stimulating 1)
- MTX1 (metaxin 1)
- MUC1 (mucin 1, cell surface associated)
- STAT3 (signal transducer and activator of transcription 3)
- TECTA (tectorin alpha)
- THBS1 (thrombospondin 1)
- TRPV1 (transient receptor potential cation channel subfamily V member 1)
- RECQL4 (RecQ like helicase 4)
- CXCL13 (C-X-C motif chemokine ligand 13)
- PART1 (prostate androgen-regulated transcript 1)
- GAL (galanin and GMAP prepropeptide)
- ENOSF1 (enolase superfamily member 1)
- TMPRSS13 (transmembrane serine protease 13)
- LMLN (leishmanolysin like peptidase)
- IL33 (interleukin 33)
- BOD1 (biorientation of chromosomes in cell division 1)
- CCR2 (C-C motif chemokine receptor 2)
- LINC02605 (long independently transcribed non-coding RNA 2605)
